# Warburg micro syndrome 1

Organism: Mus musculus
Source: Alliance of Genome Resources disease annotations
Evidence codes: IEA electronic annotation

A Warburg micro syndrome characterized by microcephaly, microphthalmia, microcornea, congenital cataracts, optic atrophy, cortical dysplasia, in particular corpus callosum hypoplasia, severely impaired intellectual development, spastic diplegia, and hypogonadism that has material basis in autosomal recessive inheritance of homozygous or compound heterozygous mutation in the RAB3GAP1 gene on chromosome 2q21.

Associated genes (1):
- Rab3gap1 (RAB3 GTPase activating protein subunit 1): implicated via orthology, IEA based on RAB3GAP1 (Hsa)

Identifier: DOID:0110716
Synonyms: Micro Syndrome 1; WARBM1
Parent terms: is a Warburg micro syndrome
